decreased size of the midbrain-hindbrain boundary
Xenopus tropicalis, Xenbase phenotype annotations

An abnormal reduction in the size of the midbrain-hindbrain boundary.

Identifier: XPO:0128624
Synonyms: abnormally small midbrain-hindbrain boundary

Genes whose perturbation gives this phenotype (4):
- gsc (goosecoid homeobox): morpholino injection PMID:25005894
- lhx1 (LIM homeobox 1): morpholino injection PMID:25005894
- crx (cone-rod homeobox): morpholino injection PMID:25005894
- otx2 (orthodenticle homeobox 2): morpholino injection PMID:25005894
